Transcription factor: ZNF443 (zinc finger protein 443)
Species: Homo sapiens
Database: ChEA3 tissue library, urinary
Content: genes co-expressed with the factor in samples of this tissue

Co-expressed genes (300):
ZNF799, ZNF823, ZDHHC20, ZMYM2, ZNF436, ZFP62, ZNF440, ZNF700, TBL1XR1, ADAM10, ZNF91, BNIP3P24, RP11-255H23.2, BNIP3P8, ZNF561, ZNF626, ZNF680, ZNF254, ZNF41, ZNF682, TBX3, ARFGEF3, OXR1, CCSER1, ZNF107,
BNIP3P10, IKZF2, PARP4, CRIPTOP5, ZNF737, RP11-22B10.3, RALGAPA2, KB-1562D12.3, NPEPPS, RP5-1049G16.4, SCAF11, EXOC4, RP11-507K12.1, KB-1562D12.2, ARFGEF1, NDUFS5P1, RP11-22C11.1, ZNF816, ZNF33BP1, ZNF33A, ZNF708, ZMYND8, HAS3, RP11-8L18.3, TOP2B,
ZNF846, ZNF93, AC006539.3, ATP8B1, BRAF, BNIP3P39, CMTR2, GTF2I, SLC38A1, ZNF43, BNIP3P26, POF1B, CH17-258A22.4, NF1, CD2AP, PGAP1, LYPLA1, LLNLF-18A12.1, NUFIP2, NBN, AC091492.2, DHRS2, CTD-2331H12.5, RP11-420A21.1, RP11-556O9.4,
SNX14, FSBP, FER1L4, ZNF252P, SDR42E1, ZNF486, RALGAPB, ZNF217, ZNF808, RPL37P1, BNIP3P25, ZNF468, PTPN13, SMG1P3, PIGN, ZDHHC13, RP11-180P8.4, SPG11, RP11-488L18.4, GRHL2, LYPD6, TRAK1, AL590762.10, CCNT2, POGK,
RP11-269G24.7, SLC38A2, ZNF12, ZNF112, ZNF75BP, SNX31, SLC68A2P, RP11-255H23.5, ZNF528, OMG, ZNF211, RAB11A, SMG1P1, BRWD1P3, TANC2, ATF7IP2, AP000350.6, TC2N, RP1-315G1.1, CD46, RP11-269G24.8, LNX2, PPARG, TP53INP1, ARID2,
FOXA1, DGKH, RPL9P30, ZNF525, RP4-620E11.4, SERINC5, SGPL1, TBC1D30, TMEM87B, CXADR, MARCHF7, ARHGAP32, EHF, CYP4Z2P, SAMD12, CDC42EP3P1, ZNF253, LRRC1, PDS5A, HECTD2, VPS13C, DDX18P5, SLC23A2, RP11-631M21.7, ZNF433,
RP11-349G13.3, TNKS2, GPD2, ZNF544, USP31, KDM5B, FAT1, PTBP3, ZNF160, RNF19A, CTD-2566J3.2, RP11-132J14.3, PSD3, ZFC3H1, ZNF600, ZNF586, CTD-2331H12.8, AHR, BNIP3P17, AC002429.4, ZNF439, ADNP, NT5C2, CROT, TP63,
TMEM154, RP11-474D14.2, IPO5P1, ZBTB1, ARFGEF2, NCOA3, ZNF484, TMC7, INPP4B, RP11-995C19.2, LCOR, USP34, RP11-420K14.6, AC004980.10, ESRP1, FNTA, AC006461.2, SPICE1, ZNF776, CYP4F12, RELCH, RP1-95L4.2, GCNT4, ZNF441, DDI2,
UBXN2B, FRG1KP, ZNF28, ADAD1P2, RP11-108A14.2, DENND4C, SPIN3, KTN1, ACOXL, CTD-2062A1.2, RP11-533K9.3, RNF11P2, PSMD10P1, PDE10A, HSPE1P11, SCGB2B3P, RP11-332O19.2, DENND2D, PIK3C2B, BRI3BPP1, BTBD16, ACER2, RP11-798G7.4, VPS13B, ZNF321P,
FRY, SLITRK6, RP11-556O9.3, ZNF812P, SACK1B, RWDD4P1, NFYA, ZNF836, RP11-705C15.2, ZNF559-ZNF177, FAM20B, GS1-165B14.2, VPS8, BMP3, ZNF248, VCPIP1, SMG1, ATF7IP, MYCL, PTK6, PLA2G2F, PIGG, ZNF138, RAD51B, MLH3,
AGO4, GAPDHP42, ZNF223, RNF213, REL, NIPAL1, CYP19A1, RP11-925D8.1, BIRC6, ZNF551, AC083875.2, AC008746.5, TIGD1, METAP1, RP11-351O1.4, RPS27P1, HPGD, ZNF81, ACOX1, ST3GAL5, PPFIBP2, ZNF552, ZNF442, TRIM27, PPP1R11P2,
ZNF616, RP5-1173P7.1, PTPRR, LNPEP, CENPUP2, BNIP3P11, VSIG10, RP11-143H17.1, CTC-493P15.2, ICA1, ITCH, RP11-629O1.3, SIDT1, ERI2, ZNF702P, MIOS, PSME4, ZNF69, ELK4, ZNF562, STK32A, KRR1P1, ACOX3, ZNF75D, AP000769.1
